Organism: Homo sapiens
Source: ChEA3 tissue library, colon
Content: genes co-expressed with the factor in samples of this tissue

Co-expressed genes (300):
LCE1E, RIBC1, HOXA10-HOXA9, KRT86, SUB1P3, RP11-548K12.6, OR6L1P, C15orf62, AC005229.7, OR4F7P, MAGEA1, GPR152, EIF3B, MTCYBP28, RP11-3M1.3, AC115115.4, CT45A10, RP11-248E9.7, GAGE12J, SYT8, PPIAP26, U82695.5, MAGEA8, RP11-119F19.4, LLNLR-304A6.2,
RPS20P35, ELOCP31, HNRNPABP1, TUBA3E, RP11-402P6.12, GAGE13, GAGE2E, DMRTB1, KRT31, H2AB3, CT45A6, VEZF1P1, CT45A5, RP11-382F24.1, RP11-447L10.1, CT45A3, AC006014.7, H3-4, HMGB1P17, HNRNPA3P2, CT45A1, PAGE2, RFPL4B, CCDC33, RHOXF1,
RPL23, RP11-402P6.15, SSX2, PAGE5, GAGE12F, GAGE12G, PNMA5, CTD-2410N18.5, SLC25A3P1, AC009065.1, VCX, SFTA2, FSHB, HNRNPA1P21, RP11-510M2.4, NPM1P24, VCX3A, PNLDC1, AC092610.12, ST13P11, CTD-2587H24.4, PSMD2, MAGEB16, C6orf15, SIAH1P1,
HDAC2, CTAG1B, DAZL, EZHIP, GCNA, TXN, PAGE2B, CTAG1A, FGF21, TRIM53CP, VCX2, USP41P, EIF4A2P2, CLEC2L, TRIM43B, FMR1NB, RAPSN, SPDYE7P, CHCHD3, BHLHA9, NSUN2, CYP51A1P2, IRX2-DT, PAIP1, CALML5,
DPPA5, TEX13D, CT45A9, CICP24, RPL22P18, C19orf33, TCHH, CT476828.20, TFDP3, HNRNPA1P55, SSX3, NELFCD, RP11-400K9.1, AC208162.1, AC225828.1, AC254847.1, SPTBN2, PLA2G2F, TSPYL6, GJB6, PMM2P1, CHCHD6, IPO7P2, KLRC3, SSX4,
SSX4B, CDK8, SAMD15, H2BC1, GTPBP8, GRHL3, PIGUP1, AC003002.4, RP11-690G19.4, CDKN2A, VCX3B, RP11-446E24.4, RHOXF2, ACTN4, ATP6V1B1, ASPHD1, RDM1, IGFBP6, NPM1P47, HOXC6, CFAP126, SSU72L4, HNRNPA3P3, PRSS45P, AP000662.9,
RPL27A, PRAMEF34P, TPT1P13, FGF4, DHCR7, KRT81, RPL13AP17, EIF3F, SSU72L2, NEURL2, IFNL4, RPL37, RP11-529F4.1, GAGE1, HSF2BP, LCN2, NUS1P3, KRT18P67, SLC6A10P, RP13-279N23.2, S100A2, RP11-432M8.13, LIN7C, FNDC11, BFSP1,
ZNF607, RP11-1166P10.1, RP11-402P6.9, RP11-277P12.6, POMP, FKBP6, MKRN4P, TSPEAR, RHEB, KLK5, CEP131, RIIAD1, RP11-618N24.1, DNAAF19, KRT85, AXIN2, H4C5, H2AC25, CXorf49, CXorf49B, NLE1, FTHL17, RP11-677N16.1, CT47A11, LEMD1,
TRIM43, PDCD5, FAM241B, ARL6IP1, HOMER2P2, SPG21, NUDC, RTEL1-TNFRSF6B, AC255093.1, MTHFD1, FAM216A, CFAP210, RNF113B, HOXC4, CFAP300, COX8C, EXOSC3P1, TRIM16, CENPN, RP11-578F21.1, XRCC6P2, RPS26, ZNF565, CT47A7, PPY2P,
HOMER2P1, AC254944.1, MSX2, HNRNPC, LRP8, PRR23B, SEPTIN7P6, E2F6, GCK, RP11-218E15.1, OXR1, RP11-729L2.2, GPR19, C1QL4, RPP40, ACTL6A, LRRC61, RP11-548K23.11, GAR1, FRMD8, CBX3, TXLNA, LDHAP1, SSBP1, CNIH4,
RBMXL3, SSX2B, FAM133B, PCNA, HNRNPA1P32, HOXC5, SSTR5, SFT2D1, RPS24, THAP10, ENTREP2, C17orf100, RPL4P3, PHB1, TP53TG5, PRR36, KLK7, JSRP1, ARL3, RPL34, NDC80, PFDN4, TEX13C, RASSF10, DOK7,
HTATIP2, H4C8, RHOD, ADGRB2, HMGN2P4, NSRP1P1, KRT18P12, KRT16, MPC1L, CSPG5, ZKSCAN8P1, RP1-34B20.21, RFC2, TUBA5P, H2AC1, FAM169A, PLK2, CDK7, RPP30, CKS1B, SPATA25, MSL3B, POLR3F, RP11-178D12.2, FZD7

Transcription factor: NR5A1 (nuclear receptor subfamily 5 group A member 1)
